Organism: Homo sapiens
Source: GTRD 20.06 (part 1 of 6)
Method: at least one ChIP-seq meta-cluster of the factor in the promoter, -1000 to +100 bp from the transcription start site

Bound genes (14485):
ZMYND11, XPO4, AL596244.1, TRIML2, RNU6-800P, ACTR1A, ERICH6-AS1, PTPN18, ENSG00000259786, ZNF775, KMO, CRLS1, RTCB, MRPL30, LACTB2-AS1, KRTAP5-14P, B3GALT9, ZNF181, LAMP1, TYW5, NFATC4, AC013391.2, C12orf74, TMEM79, TRIM5,
ZNF836, CHN1, ENSG00000228242, AL031429.2, OR2H1, CYLD-AS1, CENPA, LMNB1-DT, PRRT2, GCAWKR, RUMY1, LINC01970, ZNF785, HSD3BP2, CD164, FYRD1, ATP6V1F, RNA5SP324, TUBA3GP, RBM6, MAP4K5, TMEM260, ARHGEF37, SLC9A7, H4C3,
LRSAM1, CYCS, UNC119, AC100791.2, ZHX2, SLC25A27, ENPP4, CSNK1E, SLC11A2, SPSB3, AL359715.3, VGLL3, H3C4, PABIR2, WEE2, ZNF160, RNU6-40P, ATAD3B, CSNK1G1, KANSL1L, AC021016.3, LOC124901405, ENSG00000269590, SLC25A36, MIR8066,
STAM2, ENSG00000274800, ZMYM3, UBALD2, ASB1, CHKB-CPT1B, MNX1, PHF8, PPIL3, MRPS6, ENSG00000260173, KRT18, MUCL1, FAM131A, TSPAN8, ARL6, AC100810.3, RPL36A, GSK3A, KANK3, CALR3, CHP1, MYO6, XRCC2, IQCH-AS1,
KIF13B, LINC01607, LMNTD1, PPP1R8, EDRF1, GEMIN6, ENSG00000237557, NOA1, TMEM94, RASSF8-AS1, ENSG00000263312, AC068790.7, ZNHIT3, MTF2, RNU6-828P, AC008149.1, LINC03040, PCDHA9, AC093677.2, DDX10, HSP90AB1, ENSG00000272104, HEBP2, SH3YL1, PPP2R1B,
ENSG00000186854, FAAP24, CYP2G1P, FLCN, TUBGCP6, RBM39P1, AC016396.1, TCTN2, PCSK6, RPL17-C18orf32, AC020978.5, CARD19, H3C1, KLK4, AC016722.3, ENSG00000213295, SLC31A2, PFAS, PCNX4, FANCM, ENSG00000262728, ACADSB, ARPP21, TMEM131, ACIN1,
POLR1B, LOC100420864, PTPN9, AC011700.1, GATA6, RABGGTA, ENSG00000257649, AC008870.1, SLC16A3, DNAI3, SLC9A6, SEMA3E, TTBK2, GTSE1, LRRC63, IDI1, KAT6A, ENSG00000253217, MIR629, LOC107984010, AP000477.1, MFSD1, ENSG00000233708, SLC46A1, ZFAND1,
TPST1, TLCD4, SNURF, DCAF6, MIR3609, ENSG00000273137, VMAC, HECW1, HEXIM1, VTRNA2-1, ALB, LOC107985532, AC010761.6, AJ011931.1, AC117394.2, ONECUT3, ENSG00000251311, AL590787.1, ENSG00000272865, TWSG1-DT, PTGR2, PTMA, CEBPB-AS1, DENND5A, TTC33,
MIR550B1, LONP2, ENSG00000272273, OR5AC4P, AC067838.1, SCAND3, ENSG00000240751, RNU4-22P, C5orf34, RP1, TMED3, AMD1, IL1R2, SEC22A, ABHD10, AC009495.3, CHAC2, PTRHD1, ENSG00000262660, NAV3, MYLIP, ENSG00000269145, ZSWIM6, COQ3, LOC400622,
RIPK2, LINC01091, SLC28A2-AS1, RALGPS2, RN7SL736P, PFKFB2, JAKMIP1, HAUS3, RFESD, XAB2, MAP3K7CL, AIRIM, CFAP276, RAB3C, ENSG00000272869, MYL12-AS1, PPP2R2A, TBC1D10B, PTP4A1, KCNIP2-AS1, MUC19, CYB5D2, SMAD6, TPMT, AGXT,
IGLVV-58, TRIP4, FMR1-AS1, THBS2, SRSF1, LINC00615, MT-TV, C6orf52, RNA5SP160, OR7E47P, SNORD59A, AKT3, RN7SKP85, OLA1P2, TAF1A-AS1, C10orf88, LINC01829, LRR1, AC018761.2, ENSG00000205682, ARID4A, SIX1, IFT38, FSBP, RAD51B,
CUL3, PDS5B, EXOSC2, ENSG00000233205, INSL5, AP003115.1, DCTN6-DT, EPS8, RPL5P18, ENSG00000279427, CYB5D1, CAPS2, NUP85, COL4A2-AS2, SGPL1, FEM1A, TOX2, AC012409.1, SPECC1, NDUFA10, MIR3659HG, ENSG00000259641, CCT5P2, ENSG00000227291, PPP2R1A,
LINC02981, CCDC186, CDK17, SGIP1, CALR, UQCC2, SNORA79, GPATCH11, ENSG00000204429, NUP210P1, MOV10, OAZ2, AGAP2-AS1, DDX52, AC108868.2, PDCL2P2, SYNE2, PDHB, STC1, ARL4A, FKBP15, PPFIBP2, NECAB3, ZNF581, CCNH,
CLN8, DCLK2, VPS54, AC096588.1, ENSG00000229204, BCL2L1, C1orf21-DT, MYSM1, TMEM68, SCARNA16, WASL-DT, RBBP8NL, FBXO28, TSTD3, MRPL51, KAT5, SLC41A3, PRICKLE3, ANAPC15P2, TBL2, SMAD3-AS1, ERC1, TCF24, HIGD1A, SC5D,
SRRM2, ZNF331, BASP1-AS1, HOXC6, AL078645.1, SIL1, QTRT2, PTP4A2, CHERP, PEMT, AC090236.2, METAP2, DHX8, ENSG00000236811, XNDC1N, AGAP1, SLC6A4, MAGEE1, JRK, TSR1, WFS1, HACD3, ENSG00000234773, PSMG3, ANKRD55-AS1,
AC009509.2, TMPRSS11B, ENSG00000251535, AL035701.1, BABAM2, HNRNPLL, AC105271.1, RYR2, PSPH, ENSG00000250299, ZNF446, MXRA7, NUDT9, NPTX1, DNAJB12, B4GALT7, CCR3, MTND6P5, GLT8D2, AC010745.4, HMGCR, ENSG00000256892, SF3B3, FYCO1, TNFRSF21,
MPDZ, RPS18, VN1R90P, SLC22A10, CSRNP3, DDR1, DPP6, C20orf141, RBM26, CEP57, RAB5A, RNU6-590P, NPLOC4, GRB7, FIRRM, ENSG00000178882, ZNF585B, MRPL45, IFRD2, ENSG00000228585, ENSG00000253893, KIAA1217, WAPL, GCSHP2, ZNF431,
ZNF22, ZMIZ2, NLN, ST8SIA6, AL627171.1, SNORD12C, GNB2, ENSG00000255641, ENSG00000198948, AC083843.2, SNORA20B, ABCA7, RFK, MIR4479, ERG, SULT1E1, YBX2, AUTS2, ENSG00000279621, DOT1L, TAF15, ENSG00000244652, LINC02297, ENSG00000280365, RAD1,
HPSE2, DNAJC4, TTC14, Y_RNA, CCDC136, MS4A15, MTMR12, TRAPPC5, CEROX1, ENSG00000276763, KRT83, CLN6, SAP30L-AS1, ENSG00000257951, AL136181.1, MAPK14, AC129510.1, RPS6KA4, PSMA2, SNCAIP-AS3, ELMOD3, LINC01399, YPEL2, AC007570.1, AL157373.2,
MKS1, AC010201.1, BEND5, MBIP, H2AC15, EMSY, ADH1B, SLURP1, SBNO1-AS1, LIMS1, ENSG00000251775, NAA50P2, LINC01270, BAIAP2-DT, RNU6-412P, CNNM4, NKIRAS1, TBP, COPE, AC067751.1, PGS1, LAMB3, TSPYL1, NAT9, METTL17,
PSMA4, LENG1, TXNDC12, HADHB, WDR45, MHENCR, USO1, GOLGA2P5, KPNA2, TTLL6, UBAP2L, AP002433.1, ENSG00000276609, ENSG00000272305, RARA, ENSG00000204787, PSMA6, ENSG00000258256, ENSG00000258513, IL4R, LINC02791, CFAP221, ENSG00000223475, ENSG00000214035, HOTAIRM1,
KDM5B, ENSG00000231544, TIPE3, SUMF2, HOXA4, ENSG00000227201, ENSG00000229259, HMGA2-AS1, AP001412.1, GXYLT2, CCAR1, GID4, ENSG00000233806, ATOSA, ZNF596, TUBAP10, ENSG00000232909, TRIM38, ARID4B, ENSG00000115239, RPL14, MRPL10, QSOX2, ENSG00000254887, NAGLU,
MAT1A, ENSG00000272384, HMGN5, SLC30A6-DT, HNRNPA0, FAM221A, AC106028.2, GUSBP1, ENSG00000229083, LARP4, ERAP1, FRG1, PDE4D, RPS27P26, ZFP36L2, HHIP, CEACAM7, SYT12, KIF23-AS1, ZNF566, MRFAP1, ANO6, AC091179.1, SNX5, MMP27,
R3HCC1L, CYP27A1, AL353600.1, ENSG00000251195, ENSG00000275919, ANXA3, TCF7L2, TCEA1, SCHLAP1, MYBPH, FUBP3, ZNF430, GABRA2, AC093083.1, KBTBD11-OT1, ENSG00000255330, ENSG00000231381, LOC124904151, ZBED3, H3P3, STK16, DDB1, DNPEP, ADNP, ENSG00000240800,
LINC00964, DHCR7-DT, TTC5, ENSG00000214433, SRRM5, RAET1G, FERMT2, ENSG00000243479, HEY2-AS1, SHQ1, AP4B1, BTBD8, WDR41, NDRG4, FN3K, SERTAD2, PDE4DIP, RNF150, EFCAB5, ENSG00000267188, NEK2-DT, STK39, DYNC1LI1, DOHH, LSM8,
ENSG00000250391, TRIM32, LINC02263, PPFIBP1, RNU6-376P, CKAP2, AC009403.2, NKX2-3, CSRNP2, ENSG00000272801, C2CD3, PET100, AC009522.1, CRTC1, RNASE7, ZNF614, DDIT3, POMT1, NMRK1, LDHA, ZNF510, BMS1P1, ENSG00000144785, LINC01925, KPNA1,
CIDECP1, JPH2, CHRNB1, BICDL1, ABCC1, CDCA5, MIR5687, FAM20A, LOC112268136, ENSG00000226702, GPC6, SORBS2, ATG4A, HAND2-AS1, CLDN4, ZNF143-AS1, EIF3H, C1orf116, PRMT3, UGDH-AS1, LRRC4C, AC078883.2, SPCS2, ZBTB43, RNU5E-4P,
MAP1A, LOC105372703, THSD4, BSDC1, ENSG00000248693, ENSG00000267140, EHD1, ITM2B, ABR, ENSG00000244009, AKR1D1, AL357673.2, ENSG00000205622, CLDN7, UTP23, DYNC2I2, SUMO2P19, INSR, AC007496.1, USP15, ENSG00000255292, NEURL1-AS1, HEXA, ARSK, COL11A1,
LOC101929566, ZBTB8B, GNAI1, CENPO, RANBP1, CDH13-AS2, ENSG00000233751, TYRO3, IL1RAPL1, RIOX2, EPOR, ENSG00000259380, AL157400.5, EDEM1, DMAP1, RN7SKP175, WDR43, PKP2, AC004930.1, KCNIP4, POLM, GPCPD1, AC067747.1, CTR9, GPBP1L1,
ENSG00000232734, RPL7AP11, PRR11, LRIG3-DT, GAS2L3, ZFP37, CCDC30, SHKBP1, AC103996.2, ENSG00000270982, ENSG00000254067, DNM2, ELL3, YIPF6, USP25, BRD8, LARP1, HOXA9, PDZK1P1, FBXO48, RNVU1-15, CSNK1A1, RNU4-67P, ELL, RGL1,
ENSG00000226859, NDUFC1, ARHGAP27, ENSG00000256725, MIR203A, POT1, ZNF879, RBM39, ENSG00000264187, CAMK2D, PSPC1P1, MIR3166, ANKRD39, GDA, AC005899.8, AC068599.1, STAM, ZBTB22, AC096577.1, TRAF3IP2, LAMTOR5-AS1, ENSG00000255040, ENSG00000267426, PCLO, AL161772.1,
CAPNS1, ZNF263, ENSG00000227295, ENSG00000230434, LRIF1, RPS3, ENSG00000276632, LINC02608, RAP2B, PDZD8, AP002478.2, CDYL, AC093248.1, MCMBP, TSPAN6, LCA5, ZNF254, LOC105375992, UEVLD, ENSG00000270255, RAD18, ALAS1, SWI5, H2AC7, PHF19,
ARSD, TPGS1, LINC02752, CATSPERD, GNAL, DDX19A-DT, ZNF526, PPP1R37, ENSG00000236307, DSG1-AS1, RFC1, SUGT1P1, NDUFA2, ENSG00000224093, STAT2, AL354707.1, RALGAPA2, PACRG, ENSG00000242531, NFIA-AS1, THAP2, LBHD1, NIBAN2, PKNOX2, FREM2,
H3C10, EEF2, VWC2L, SLC30A5, NME7, ATN1, ENDOV, ENSG00000267768, NFKB1, ATP6V1G1, CFL1P1, AC092954.1, AC005736.2, TFB1M, MED22, MIF, CHCHD4, CDC16, WDR59, ENSG00000231480, POLE2, OR8H1, WRN, CCDC167, APOF,
SH3PXD2A-AS1, GLUD1, DACT2, TSEN34, KLHL9, MIR4515, ENSG00000254358, RNU7-43P, AC005100.1, LOC124901995, PSMD6, ZNF790, PLA2G2A, ENSG00000229747, TARS1, MICU2, GIN1, KRT2, MS4A12, RELB, CMC2, KPNA5, ZNF391, STIM1, PIGL,
LINC01676, NR1D2, CLUL1, ENSG00000233797, MKNK1, NXPE1, PPP1R14B, TRA2A, ENSG00000256377, FAM66B, MAN2C1, RPL7A, ENSG00000230165, AC089998.4, MAPKAPK5, TRAV41, RRP9, FKTN, KCTD7, GTSE1-DT, COXFA4, GNAQ, CCDST, AC092171.4, UBR4,
AP2S1, IKBIP, DFFA, LOC105370185, PPP3CB-AS1, COX5B, TACC2, LOC100507053, NRCAM, SLC7A8, PATL1-DT, MIR4790, PCAT19, MNAT1, ENSG00000249950, ENSG00000278982, UBE2R2, B3GALNT2, MAGED1, COQ8B, LOC100420320, SRC, SYT17, SPTSSB, GLB1L2,
ENSG00000259687, BMERB1, ATP6V0A4, ATP13A4, GRHL2-DT, MIR615, HSPH1, SEM1, SNTB2, NEGR1, CACNB4, BCAN-AS2, ENSG00000264630, BANK1, AC008440.3, IQSEC1, KDM4A, PRPF38B, ZBED5, ENSG00000248578, ACTN3, TRAJ9, PIK3CB, SUN3, GPR137,
ATP6V1D, RPS15AP13, ENSG00000237953, KCTD2, MID1IP1, ITGA9, RICTOR, ENSG00000270177, MCM6, ENSG00000196096, ZNF839, ENSG00000274760, AC012358.3, AKAP7, ZNF227, GPRC5B, TIMELESS, COLCA1, PSD4, DEPDC1B, GLCCI1, EOLA1-DT, AGR3, ENSG00000281501, PIPOX,
LRRC46, SNTG1, VMA12, KRTAP9-1, HTT-AS, ZNF232, ENSG00000283156, PLP1, DCUN1D4, LINC01411, AC004477.3, MTFR1, NAPB, LDAH, RNA5SP146, HSPA2, HS2ST1, ENSG00000243116, RPPH1, AC009097.4, RBIS, GOLGA2, CNNM1, RAB39A, CCNI,
TUBGCP3, TSSK6, ENSG00000245526, LINC01435, LIG4, COL27A1, EEF1E1, ZKSCAN3, CFAP91, ITGB1BP1, IFRD1, DPP9, AL138999.1, SPTY2D1, ENSG00000258957, TNFAIP1, ENSG00000248227, NAXEP1, UBTF, ECSIT, ENSG00000259595, ACAP2, EIF3J, MIDEAS-AS1, GTF2IP12,
TBX2, TIGD5, ENSG00000269552, RNU6-673P, MIR1224, HGH1, HP1BP3, ENSG00000260614, RESF1, ENSG00000249942, ENSG00000264662, ARL14EP, DNAJC12, IFT122, H2AC14, H2AC12, CFAP95-DT, PITX2, RN7SKP187, MATN1-AS1, LOC100128770, ENSG00000202099, LINC01431, YJU2, TMEM33,
C1orf198, BAG4, NABP2, BCAP29, MT-TN, RIBC1, SIRT7, LINC02841, TBC1D4, LOC100131441, HYAL3, NCOA3, LRRC28, UBE2V1P10, NDUFA9, ENSG00000275908, ZNF426, SLC1A5, ENSG00000233846, RAB3GAP2, DYNC2H1, ENSG00000258665, C6orf58, CBFB, VLDLR-AS1,
OR9G3P, METTL13, LYRM1, ENSG00000237073, ENSG00000260714, SHPRH, HERC5, ENSG00000276528, LOC124902100, ENSG00000249985, AL360268.1, IL19, ENSG00000233673, ENSG00000232212, ANO1, GCHFR, AL137127.1, FRMD3, HYCC1, ENSG00000270516, AC024267.6, AC090559.2, ST3GAL6, RNF167, CNKSR1,
TXNRD1, TMPRSS11GP, SELENOI, RSPH4A, ENSG00000231071, ILF3-DT, PSTPIP2, NCBP2, HNRNPUL1, THNSL1, MIR223HG, AC007731.3, LASP1, MYH15, SLC25A26, KLC4, SNX12, COG1, CIC, ENSG00000250222, NAV2-AS3, MED20, HEATR4, ENSG00000189089, TLE5,
PGRMC1, RN7SL346P, AC078828.1, LINC00898, SLC35D1, ENSG00000266448, HOXC4, MIR4453HG, SIX2, IWS1, CACTIN, AL392172.1, BCL6, LINC01844, NSUN5, HARBI1, MAD2L1BP, ENSG00000237138, DMTF1, RNU6-570P, ICMT-DT, TAFAZZIN, CLN3, MIR4766, RNU6-410P,
HMBOX1, MRPL49, MIR212, LOC105373496, GLOD4, NCOA2, ENSG00000261832, TNIP1, UBTFL10, AC008567.2, KRT18P9, RRBP1P1, HERC6, USP9X, MAF, EPHA1, EBPL, PRR15, PRPSAP2, IGHV3-35, SNORD50B, VTI1A, LINC02541, MED29, RPL21P42,
SLC2A5, UFD1, LOC124903567, CLTCL1, LOC102724768, ILKAP, AC009560.1, MIR3153, CGRRF1, GSPT2, ARHGAP44, LIMS2, DYRK2, ENSG00000235944, TXNDC12-AS1, KLF14, RIC1, AC138207.4, UBE2T, LINC02465, PRKCH, RPGR, HYOU1, NOX5, OXCT1,
ENSG00000254332, RCOR3, TMEM268, MSMO1, AC107294.1, RNU4ATAC11P, MT2A, WDR13, ENSG00000283618, DDX1, SLC3A2, ENSG00000257896, ASB16, PROSER1, ENSG00000255001, MIR4428, ENSG00000228548, AZIN1, VPS50, RNA5SP283, TARS2, UCK2, ENSG00000258384, DDX20, APOLD1,
ADCY6, AL512310.9, ENSG00000267084, RNU6-744P, AC025423.4, GCLM, MYO3B-AS1, ENSG00000271380, MRPS31P5, AC106858.1, ENSG00000245322, SNCB, BMPR1B, ENSG00000267471, ENSG00000216775, TTC4P1, NDUFA12, ANXA10, LOC101928230, ABL2, ENSG00000274225, STK38L, ENSG00000273407, VPS18, GAD1,
ACTR3, TLCD5, ENSG00000242041, GMEB1, PNRC1-DT, CITED4, ELOVL5, ENSG00000261575, SMC1A, SLC45A3, EBAG9, NUP153, LINC00957, PSMF1, FBXO38, ZSWIM4, MAPKAPK5-AS1, ENSG00000258677, AC073283.2, ENSG00000282278, PRDM9, FKTN-AS1, SNHG29, VEPH1, POU6F1,
PELP1, PIR, CFAP45, SNORA71A, PSMC4, ENSG00000229447, HSD17B12, NFIB-AS1, CBLN2, C8orf33, ENSG00000233108, ENSG00000249956, LYNX1, RBMS2, CDK5RAP3, ENSG00000251550, OR7A5, ENSG00000230185, FNDC1-IT1, KCNN2, AC079322.1, GPR101, ENSG00000232885, MCTP1, MCRS1,
KLF2-DT, ZNF793-AS1, ENSG00000253512, RBMX, AP003465.2, MIR7845, ENSG00000248286, STX16-NPEPL1, HTR4, ZNG1A, PHF13, GTF2E2, XPR1, TMED7-TICAM2, ENSG00000273015, UGGT1, LOC124900775, ENSG00000267533, MIR4494, MIR4522, ENSG00000283201, CD24, VWA5A, MIR3945, GPRC5D,
MRPL52, ENSG00000266929, GFRA3, ASS1P3, WWP1, CDK5R1, ENSG00000259700, AC110285.5, HIST1H3C, GOLPH3L, CTDSPL2, DRC7, LINC01987, GPHRA, AC005726.1, ENSG00000277922, SPTLC1P3, ASXL2, ADGRL2, MIMS1, ENSG00000226133, GNB5, SEC61A2, SCGB1D2, ENSG00000267611,
RARS2, AMN1, GTF2E1, ENSG00000229016, ENSG00000271918, ARL5B, ANKRD52, TAF9B, LRRC41, AKR1C3, ENSG00000223039, GART, TMEM191A, UBAP1, CHORDC1, GIT1, TCAM1P, RNU6-999P, BRD2, IFI6, LINC00604, ENSG00000275613, LOC392266, MIR3672, DMTF1-AS1,
KLRC2, FRRS1L, AC006064.5, CYP2R1, ENSG00000271430, AL391262.1, GMEB2, EXT1, PDGFB, ZIC4, GTPBP2, AC004160.1, SCAT2, KIFAP3, FDPSP6, NXN, LOC105371006, SPIN3, NHP2, H2AC13, ENSG00000224339, GABPB2, PUS10, RNU5B-1, ENSG00000275693,
L3MBTL3, L2HGDH, TP53I13, CLDN11, HRAS, HMGN3, ENSG00000257624, ZBTB6, ENSG00000248807, KDM5C, GRIA2, CCDC28A-AS1, AL512643.1, LINC00334, NEK2, EEF1A1P24, SMIM13, WNT16, LAMP2, AC091769.2, EFCAB14, LEMD2, KLRG1, CCDC39-AS1, ATOSB,
ACAD11, SLC35E1, VTA1, ENSG00000230204, PUM1, SNX25, DEPTOR, BORCS7, DDHD2, ENSG00000223910, STMN3, ENSG00000231905, S100A11, MIR5009, NUP133, ACTN1, MOB3C, DNAH9, WBP11, LOC124900432, TMEM161B-DT, TTLL1-AS1, HEATR1, TFAP2C, SETDB2,
FLJ42393, ENSG00000249311, ENSG00000176700, RN7SKP106, CPLANE2, RAB31, ENSG00000266960, MRPS14, RPS6KB1, CAMKMT, BNIP1, RECQL4, HSPA8, WDR5, ACP1, FAM162A, BARX2, SRSF6, ENSG00000231150, ENSG00000258915, MIR4506, ZSCAN18, INO80C, AC095059.1, CAPSL-DT,
ENSG00000149557, AC034238.2, COMMD10, PPIAP68, SFTPA2, DENND4C, C8orf34-AS1, Vault-3, IFIT2, PJA2, LONRF1, GLB1, BRK1, GLUD1P2, B3GALT5-AS1, AL121944.1, EMC4, MYL6B, PBX1, ENSG00000255000, LINC02268, CT62, NAA20, ENSG00000249216, TMEM140,
TTF2, TAF1A, KDM5A, SIRLNT, ENSG00000237301, LINC02473, CRADD, MICAL2, AC074286.1, PARG, PRPSAP1, ERCC2, TMEM165, LOC101927608, ZNF175, EBP, EWSAT1, TIMM21, GPANK1, RAB11B-AS1, AC090260.1, COPS8-DT, ENSG00000223546, NDUFB8, AOAH,
MORF4L2, ENSG00000254692, LRRK2, MIR4674, LMBRD2, FAM110A, RPL10, ZNF207, BUD13, ENSG00000261886, ENSG00000254119, ENSG00000248275, TRAF2, LINC00665, ENSG00000258741, PSMA6P3, AC004069.1, GGA1, NFX1, KRTAP9-6, GSDMC, AL355306.2, ENSG00000230212, ENSG00000256350, KRT4,
C3orf62, KIF13A, AFF4-DT, ENSG00000257847, ZNF420, RIMS2, ATP5PBP4, ACTR5, GAR1, RN7SKP152, AOX2P, ENSG00000224416, ELAPOR2, ENSG00000275138, ENSG00000263433, NDUFA7, VRK3, SLC27A4, SRSF5, TPR, ENSG00000250159, ATP2B1, AC073655.1, ENSG00000120709, MIR548AL,
TRMT10A, SEPTIN2, AP000345.2, AC093503.1, BCKDHA, ZNF311, EMD, ADAMTSL5, SLC35G2, CFAP410, ENSG00000223473, CDK13, RPTOR, ENSG00000273639, FEZF1, ROR1, AL596247.1, TRBC2, CNOT3, ENSG00000259372, TRAV7, SCAF11, ARPIN, LONRF3, LPXN,
AC117386.2, MED26, NDUFAF6, AL590723.1, TP53INP2, NUDT16, DEFB129, ENSG00000273291, KRT18P3, U4, LOC105371083, ENSG00000233836, ENSG00000233396, TRAV24, NDUFAF3, TMBIM6, MKLN1, ENSG00000280140, EPC1-AS1, AL928654.2, ENSG00000250071, TBC1D9, ENSG00000227986, HLX, ENSG00000259983,
EFR3A, TIMM8B, AC007485.1, PRMT2, AGPAT1, CDKL2, PROSER2-AS1, KCNAB1, ADAM12, BABAM1, LOC102724684, PLIN1, LOC124900217, TRRAP, ATP5MC1, FAU, TMED7, GLOD5, WDR74, OAS1, AC068112.1, SNORD77B, MICALL1, ENSG00000274864, FAM117B,
SHARPIN, LOC105375050, ENSG00000237936, AC253576.2, MIGA2, USP17L24, ZNF282, C8orf82, FPR1, PURG, RTP5, PDLIM1, AC026780.1, OR51A2, PSMD4, SEC23B, ENSG00000251401, G6PC3, MIR548AX, RNU6-365P, SNX13, POFUT3, IRS1, ATP11A, AC078795.1,
AC114760.2, ZNF385D-AS1, HCFC1, PAK2, ICA1L, RAB3A, CHAC1, ZBED5-AS1, ENSG00000263300, EXOC6B, GPR158, DGAT1, TBC1D23, TXNDC16, CCDC171, DKKL1, RNA5SP474, ENSG00000231004, ENSG00000204860, TARDBP, HELLS, ZNF831, PTPN14, ENSG00000273844, KRABD1,
KIF9, NLK, PC, ATP2A1, LINC02950, MAP1B, AC002558.2, ENSG00000264031, SBDS, FCRL3-AS1, OR6K3, CMTM7, RHOA, SUPT5H, ENSG00000257666, ENSG00000244281, ENSG00000227773, ENSG00000275948, RNU6-864P, ENSG00000256966, SCARNA2, ENSG00000253852, ZNF461, ARHGAP10, SVIL,
ENSG00000279988, FDX1, C12orf56, MYBL1, HACD1, BCL11A, ATP6V1E1, LOC107984948, SLC25A32, ENSG00000256643, RIPK1, GLRX5, SNORD25, C13orf46, NEDD4, AL442067.1, OCEL1, CACFD1, ZFAND2A-DT, PI4KA, NAA40, PRC1, OR2T32P, SLITRK3, MRPL9,
ENSG00000271177, ACTR3C, TATDN1, AC005323.1, EVI5, RSBN1L, HAO1, AL049775.2, KRT87P, AP5M1, AC073869.5, ZFYVE1, RPL7L1, GRM7, SNORA73A, DGCR8, AL353771.1, RNPC3, ENSG00000214369, CCNA2, FARP1, LINC02790, CYP4F11, ENSG00000248200, RPL22L1,
TNFRSF8, BTF3L4, ENSG00000214549, PALB2, MT-RNR1, ENSG00000278915, KIF1B, ENSG00000279243, CASP6, LOC124900322, KMT2C, FLNA, BST1, KRT18P12, SPIN4, NT5C3A, LRPPRC, PSAT1, LOC124902595, FAM241B, RGS2, ENSG00000258230, MAP4K3, FGD4, REEP1,
SETD6, AL138760.1, DEFB126, ENSG00000253477, CD55, RPSAP3, NELL1, MTCO3P2, ELMO1, AC068987.3, AC091062.1, ENSG00000224505, CPSF1, RNA5SP366, CIP2A, RSPH14, TNFSF13B, TOMM34, ZNF691-DT, IFT88, ENSG00000259322, CEP290, ARL16, STX18-AS1, AP003064.2,
CORO1C, RETREG1-AS1, ENSG00000259205, ENSG00000258856, DLD, ENSG00000260669, RPL7AP35, PIK3CA, PMAIP1, MSL1, ENSG00000248641, ATAD5, LOC105369187, RASGRP2, ENSG00000205464, HYCC2, FAM78B, ESM1, DET1, WRNIP1, ZDHHC11, RPL32P30, ENSG00000269749, ALYREF, ENSG00000229399,
CTNND2, PAXBP1, TACO1, BMAL1, AC004946.1, CUTALP, ENSG00000250496, TCERG1, ST20-MTHFS, MYG1, PPP1R3B, ARHGEF28, CLCN5, ZNF575, IGF2BP3, ZNF875, LOC101927572, ENSG00000232059, FMNL1, PAPSS1, ENSG00000237438, LINC02245, ZNF566-AS1, TSSC2, LINC01697,
GOLM2, GDI2, ENSG00000251405, DNAJB6, LOC124900539, DDX50, TACC3, KRAS, CNOT6L, CUL7, LOC101927358, ENSG00000242136, DGAT2-DT, LINC01251, MIR3193, RNU6-426P, SEC14L1, KNG1, ENSG00000256083, AC090198.1, ASF1B, BAZ2B, ENSG00000233270, AGPS-DT, IRF2BPL,
ENSG00000216425, ANKRD46, PRR7, AC011468.5, OTUD4, RAP2C-AS1, TRIM9, CARD8, NR2F1-AS1, VANGL2, HSPBAP1, BCL2L15, AL136964.1, ZNF717, PAWR, MTMR8, RBFOX2, RRS1, RAPGEF6, SOX2-OT, CDKL3, AKR1A1, KCNJ11, ZBTB16, EMC9,
WDPCP, CHD4, DHPS, ENSG00000105793, LINC02371, RN7SL41P, PDCD4, KMT2A, ADAM15, BOLA1, PYURF, ENSG00000225067, MED13L, SWSAP1, TMPRSS3, EDN3, CRTC3, ENSG00000279454, UTP18, HNRNPDL, GCA, SLC38A11, ENSG00000213003, GLRX, CYRIB,
AC093249.2, MIR378D2HG, SLC25A6P6, DDX5, ENSG00000214869, LOC101927575, ELMOD2, AC108051.1, SLC17A1, PRR5L, ENSG00000226644, LOC645967, RPL7AP24, ZEB2, FAM3D, GRHL2, CARD10, RNU2-54P, LRMDA, ENSG00000167774, RAB1A, PI15, HERC3, KDF1, LOC100421751,
ENSG00000267598, PIP4P2, OVGP1, GPR107, MED13, GJA1, RBAK-RBAKDN, RPL15, MIR4714, PLAAT5, MIR490, AC132872.1, AC103703.1, EEF1A1P8, AC243571.2, MAP4, PARN, ABCC9, GABRB3, CRTAC1, ALKBH3, PLAAT4, ABHD13, LINC02844, AL445190.1,
RPL36AL, NDEL1, AC007655.1, DMXL2, OS9, SAT1, STAG3L5P, OARD1, IMMT, ENSG00000244167, NCK1-DT, NIFKP1, LINC02052, RNF139-DT, ENSG00000202187, FASN, ENSG00000226522, TCHP, ANKRD33BP1, SELL, RPL7AP10, EAF2, RNY1, RAB14, PPHLN1,
PA2G4, AP1S2, PRKAR2A, CXorf38, SEMA5B, SNHG32, DDX42, LINC02408, EDRF1-AS1, ENSG00000226580, STK24, AC127002.2, ZNF473, ZNF383, ENSG00000213148, ENSG00000272692, H2BC9, SLC25A13, TSPAN9, GABRG3, ENSG00000274127, TRCR1, RPL13AP17, SMIM14, ENSG00000255507,
CRY1, RIF1, AC006441.4, KLHL2, PIM2, CYP1A1, RNU6-907P, CLCN4, MUC20, PPIAP88, IL13RA1, ZC3H8, SNORA57, SLC6A15, LINC00885, LINC03014, TNIP2, ACOX3, ZNF704, GPRIN3, AL021026.1, LINC01474, LINC01132, DAP-DT, EMG1,
RACK1P1, SERP1, RPL31, BSPRY, PPARGC1B, FMO5, SNORD45C, LRP10, ADRM1, RPL12, AC093523.1, OXSR1, DZIP3, ENSG00000279581, AC027335.1, LINC02101, RERE, ARL6IP6, PWWP3B, SEH1L, RNY4P37, HDAC8, H2BC18, ERMP1, SNORA38,
PHLDB1, JMJD7-PLA2G4B, RIC8B, HTATSF1, THEM4, MIR1289-1, ASAP2, RARB, ARHGDIA, ATP5MC2, ENSG00000232768, AC097478.3, OSTM1, ROCK1, ZYX, TTC24, PFDN1, USP30, RYR3, GLCE, ELFN1-AS1, UGT2B17, DEDD2, ENSG00000215154, SMG7-AS1,
COPS7A, ENSG00000279015, ZNF385B, MAP10, PRICKLE1, GLT6D1, AC128707.1, CREG2, G2E3, EREG, CHKB, PELO, XPA, PRICKLE2, FLVCR1, FAM220A, C19orf25, PPP5C, AC002558.3, EXTL3, OR51F2, EHHADH, HMMR, IFT74-AS1, HEXIM2,
RBM27-POU4F3, RNU6-1016P, PCNA, ENSG00000268266, ZNF548, UHRF2, NCBP2AS2, CORO7, LIG1, AC092675.1, ENSG00000262651, DIAPH1-AS1, TNFRSF11B, DEPDC4, TTC27, RB1CC1, AC023034.2, AP4E1, LRP1, RPRD1B, CD70, FCHO2, SLC39A11, PNCK, LOC105373888,
AAAS, EIF4A2, MIR2909, CORIN, ENSG00000248444, LLPH, NTM-AS3, SENP6, ENSG00000261717, ZNF475, ENSG00000266149, ENSG00000272916, ZNF106, RN7SKP68, SASH1, VIPR1, IL5, SCARNA23, DCTN2, ENSG00000226670, DCAF1, NAXD-AS1, UBP1, ENSG00000213509, CNDP2,
ENSG00000274637, MIR6090, EEF1AKMT2, ENSG00000251298, DLG5, AC008738.1, BBIP1, VWA8, KCNJ2, PAPOLA, UBOX5, ENSG00000233975, SNCA, ZIM2-AS1, FAM174C, UNC119B, THAP8, GRIPAP1, RAB30-DT, WWOX, ZNF546, TENT4B, RN7SL521P, CIAO2A, STAT4-AS1,
NPHS1, ZNF232-AS1, PLSCR4P1, TCF20, ENSG00000257390, ZNF2, MDC1, LARS2, OLFM1, CHD1, FBXO44, ENSG00000273345, PDE7B-AS1, MOAP1, ENSG00000227036, DPYSL2, CLYBL, MTCYBP40, CCDC74B, ZNF273, AP001107.5, AC010632.1, HIKESHI, NRAV, AC008875.1,
UQCRB, CHD9, ENSG00000185638, VN1R48P, FUT8, UBE2C, EIF3K, FAM228B, ITGA5, COG6, RNU4-1, ENSG00000279223, DDX23, C1orf226, PPP4R3A, BAG3, C6orf62, ZNF185, MZT2B, TMEM143, CHCHD1, DEFB114, RGS7BP, AC104662.2, AC012588.1,
ENSG00000235211, ATP5MF, PPP1R12C, MRPL47, ENSG00000230533, BMPR1AP1, HYPK, CHTOP, ENSG00000269107, ZNF30, LINC03146, TMTC3, SLC5A12, ENSG00000197376, TOX4, GLRX2, AC009812.1, LOC101928253, MAGOHB, HEATR5B, MED23, UAP1, CDK5, NBDY, GAR1-DT,
LOC103344931, TMCO1, ACOT2, RPS2, DEMA1, RGS5-AS1, AC116634.1, GLYATL1-AS1, SLC38A10, HNRNPH3, ENSG00000259579, TOP6BL, MSRA, ENSG00000243498, ENSG00000279460, TMEM245, ZNF689, ZNF512B, PIWIL4, ECI2, GABRP, UBB, UMPS, ENSG00000224087, PINX1,
ENSG00000234397, AC108097.1, PNO1, SLC6A12, ZNF407, CSPP1, MSANTD3, ENSG00000278708, NR2F2, ZSCAN5A-AS1, FAM219B, ZNF76, AC114956.1, EIF4H, MGRN1, EOGT, ARL15, SH3BP4, SAMD9, H4C4, U2SURP, PAF1, NEMP2, ENSG00000248925, ENSG00000248121,
ALG8, DUSP19, PRR14, TP53TG1, RPL19P2, ENSG00000283101, RPL22, TARBP1, GGPS1, OR13C7, SREK1IP1P2, SOWAHB, HK1, MRPS27, MAP2K6, ORC1, PKHD1L1, AC010273.3, CDK8, SLAIN2, ANO4, CNOT8, MGME1, AL139412.1, RNU6-1338P,
AC013394.1, ENSG00000270421, MSC-AS1, RNA5SP22, N4BP1, SRFBP1, ENSG00000279670, BOC, AL160290.1, PSMD5, ATG13, WASHC3, RNU7-27P, RHBDD1, PIAS4, RNU6-565P, NUDT22, DPY19L1, UBE2G1, TPP2, LNC-LBCS, MTMR10, R3HDML-AS1, SUCO, NDUFA6

Factor: HOXB13 (homeobox B13)
